GO term: chromatin insulator sequence binding
Species: Saccharomyces cerevisiae S288C
Database: Gene Ontology annotations
Description: Binding to a chromatin insulator sequence, a DNA sequence that prevents enhancer-mediated activation or repression of transcription.
Identifier: GO:0043035
Parent terms: is a chromatin DNA binding
Aspect: molecular function
Evidence codes: IDA direct assay

Genes annotated directly (1):
- TBF1 (Tbf1p): enables, IDA PMID:11258704
